# PIP2(20:4(8Z,11Z,14Z,17Z)/16:0)

Organism: Homo sapiens
Source: Harmonizome dataset HMDB Metabolites of Enzymes
Set type: metabolite
Association: protein-metabolite associations by manual literature curation
Measurement: association by literature curation

Genes (80):
- PLCD3 (phospholipase C delta 3)
- ATP8B1 (ATPase phospholipid transporting 8B1)
- PISD (phosphatidylserine decarboxylase)
- PLEKHA8 (pleckstrin homology domain containing A8)
- PIGC (phosphatidylinositol glycan anchor biosynthesis class C)
- ATP10B (ATPase phospholipid transporting 10B (putative))
- PIGG (phosphatidylinositol glycan anchor biosynthesis class G (EMM blood group))
- PLCD1 (phospholipase C delta 1)
- PTEN (phosphatase and tensin homolog)
- PLCB4 (phospholipase C beta 4)
- PIGZ (phosphatidylinositol glycan anchor biosynthesis class Z (Gwada blood group))
- PIK3CD (phosphatidylinositol-4,5-bisphosphate 3-kinase catalytic subunit delta)
- PIGN (phosphatidylinositol glycan anchor biosynthesis class N)
- PIP4P1 (phosphatidylinositol-4,5-bisphosphate 4-phosphatase 1)
- PITPNM1 (phosphatidylinositol transfer protein membrane associated 1)
- PIGV (phosphatidylinositol glycan anchor biosynthesis class V)
- CAVIN2 (caveolae associated protein 2)
- PLTP (phospholipid transfer protein)
- PLCE1 (phospholipase C epsilon 1)
- ACAP1 (ArfGAP with coiled-coil, ankyrin repeat and PH domains 1)
- ATP10D (ATPase phospholipid transporting 10D (putative))
- PLCXD3 (phosphatidylinositol specific phospholipase C X domain containing 3)
- ATP8A2 (ATPase phospholipid transporting 8A2)
- PLCXD1 (phosphatidylinositol specific phospholipase C X domain containing 1)
- PITPNC1 (phosphatidylinositol transfer protein cytoplasmic 1)
- PLSCR1 (phospholipid scramblase 1)
- PLSCR2 (phospholipid scramblase 2)
- PIK3CA (phosphatidylinositol-4,5-bisphosphate 3-kinase catalytic subunit alpha)
- PITPNM3 (PITPNM family member 3)
- ATP11C (ATPase phospholipid transporting 11C (ATP11C blood group))
- PLSCR4 (phospholipid scramblase 4)
- TPTE2 (transmembrane phosphoinositide 3-phosphatase and tensin homolog 2)
- PIGY (phosphatidylinositol glycan anchor biosynthesis class Y)
- PIGO (phosphatidylinositol glycan anchor biosynthesis class O)
- INPPL1 (inositol polyphosphate phosphatase like 1)
- PLCH1 (phospholipase C eta 1)
- ATP9A (ATPase phospholipid transporting 9A)
- PIGL (phosphatidylinositol glycan anchor biosynthesis class L)
- ATP10A (ATPase phospholipid transporting 10A (putative))
- PIGM (phosphatidylinositol glycan anchor biosynthesis class M)
- ATP8B2 (ATPase phospholipid transporting 8B2)
- PITPNA (phosphatidylinositol transfer protein alpha)
- ATP8A1 (ATPase phospholipid transporting 8A1)
- PLCB2 (phospholipase C beta 2)
- PLSCR3 (phospholipid scramblase 3)
- ATP8B3 (ATPase phospholipid transporting 8B3)
- PITPNB (phosphatidylinositol transfer protein beta)
- PLCZ1 (phospholipase C zeta 1)
- PIGW (phosphatidylinositol glycan anchor biosynthesis class W)
- ATP8B4 (ATPase phospholipid transporting 8B4 (putative))
- PITPNM2 (phosphatidylinositol transfer protein membrane associated 2)
- PLCXD2 (phosphatidylinositol specific phospholipase C X domain containing 2)
- PLCB1 (phospholipase C beta 1)
- PLA1A (phospholipase A1 member A)
- PIGQ (phosphatidylinositol glycan anchor biosynthesis class Q)
- PIGF (phosphatidylinositol glycan anchor biosynthesis class F)
- PLCG2 (phospholipase C gamma 2)
- PIGH (phosphatidylinositol glycan anchor biosynthesis class H)
- PIGB (phosphatidylinositol glycan anchor biosynthesis class B)
- PLCD4 (phospholipase C delta 4)
- PIP4P2 (phosphatidylinositol-4,5-bisphosphate 4-phosphatase 2)
- PIK3CG (phosphatidylinositol-4,5-bisphosphate 3-kinase catalytic subunit gamma)
- PIGU (phosphatidylinositol glycan anchor biosynthesis class U)
- PLCG1 (phospholipase C gamma 1)
- ATP11B (ATPase phospholipid transporting 11B (putative))
- PTDSS2 (phosphatidylserine synthase 2)
- PIGX (phosphatidylinositol glycan anchor biosynthesis class X)
- PIK3C3 (phosphatidylinositol 3-kinase catalytic subunit type 3)
- PREX1 (phosphatidylinositol-3,4,5-trisphosphate dependent Rac exchange factor 1)
- PIGA (phosphatidylinositol glycan anchor biosynthesis class A)
- PLCH2 (phospholipase C eta 2)
- PLCB3 (phospholipase C beta 3)
- PIGT (phosphatidylinositol glycan anchor biosynthesis class T)
- ASAP1 (ArfGAP with SH3 domain, ankyrin repeat and PH domain 1)
- ATP11A (ATPase phospholipid transporting 11A)
- PIK3CB (phosphatidylinositol-4,5-bisphosphate 3-kinase catalytic subunit beta)
- PIGS (phosphatidylinositol glycan anchor biosynthesis class S)
- PTDSS1 (phosphatidylserine synthase 1)
- INPP5D (inositol polyphosphate-5-phosphatase D)
- PLSCR5 (phospholipid scramblase family member 5)

Link: http://www.hmdb.ca/metabolites/HMDB10136
